Organism: Rattus norvegicus
Source: Reactome, Enrichment Map gene sets
Note: members projected from human orthologs

Genes (1):
Ptgs1

Pathway: COX reactions
Identifier: 10184381
